inner mitochondrial membrane organization (GO:0007007)
Mus musculus, miEAA, GO Annotations indirect mature

microRNAs (11):
- mmu-let-7c-5p
- mmu-miR-122-5p
- mmu-miR-155-5p
- mmu-miR-1906
- mmu-miR-23a-3p
- mmu-miR-27a-3p
- mmu-miR-3067-5p
- mmu-miR-449a-5p
- mmu-miR-451a
- mmu-miR-467a-5p
- mmu-miR-709
